# WP_IL_9_SIGNALING_PATHWAY

Organism: Mus musculus
Source: MSigDB 2026.2.Mm, WikiPathways

IL 9 signaling pathway

Members (24):
Irs2, Mapk1, Kat5, Jak3, Grb2, Mapk3, Jak1, Stat1, Stat5a, Il9, Il9r, Akt1, Vcp, Shc1, Ptpn11, Socs3, Stat3, Map2k2, Stat5b, Irs1, Pik3r1, Il2rg, Tyk2, Map2k1

Exact source: WP10
